Organism: Mus musculus
Source: Enrichr library MGI Mammalian Phenotype Level 4 2024
Set type: genes associated with a phenotype
Resource: http://www.informatics.jax.org/

Genes (128):
- E2f1 (E2F transcription factor 1)
- Aurka (aurora kinase A)
- Tnk1 (tyrosine kinase, non-receptor, 1)
- Smad4 (SMAD family member 4)
- Bhlha15 (basic helix-loop-helix family, member a15)
- Topors (topoisomerase I binding, arginine/serine-rich)
- TP63
- Spart (spartin)
- Mmp8 (matrix metallopeptidase 8)
- Acadvl (acyl-Coenzyme A dehydrogenase, very long chain)
- Exo1 (exonuclease 1)
- Lzts1 (leucine zipper, putative tumor suppressor 1)
- Fancm (Fanconi anemia, complementation group M)
- Plk3 (polo like kinase 3)
- Eaf2 (ELL associated factor 2)
- Atad5 (ATPase family, AAA domain containing 5)
- Trim37 (tripartite motif-containing 37)
- Lig1 (ligase I, DNA, ATP-dependent)
- Cdc20 (cell division cycle 20)
- Nsmce2 (NSE2/MMS21 homolog, SMC5-SMC6 complex SUMO ligase)
- Ndrg2 (N-myc downstream regulated gene 2)
- Tgfbi (transforming growth factor, beta induced)
- Kras (Kras proto-oncogene, GTPase)
- Ptch1 (patched 1)
- Lpo (lactoperoxidase)
- Mdm2 (MDM2 proto-oncogene)
- Hace1 (HECT domain and ankyrin repeat containing, E3 ubiquitin protein ligase 1)
- Smarcb1 (SWI/SNF related BAF chromatin remodeling complex subunit B1)
- Msh2 (mutS homolog 2)
- S100a4 (S100 calcium binding protein A4)
- Dmtf1 (cyclin D binding myb like transcription factor 1)
- Tbrg1 (transforming growth factor beta regulated gene 1)
- Becn1 (beclin 1, autophagy related)
- Tsc1 (TSC complex subunit 1)
- Pcyt1b (phosphate cytidylyltransferase 1, choline, beta isoform)
- Neil1 (nei endonuclease VIII-like 1 (E. coli))
- Prdx1 (peroxiredoxin 1)
- Cep57 (centrosomal protein 57)
- Ranbp2 (RAN binding protein 2)
- Bad (BCL2-associated agonist of cell death)
- Hat1 (histone aminotransferase 1)
- Usp24 (ubiquitin specific peptidase 24)
- Apc (APC, WNT signaling pathway regulator)
- Prkar1a (protein kinase, cAMP dependent regulatory, type I, alpha)
- Msh6 (mutS homolog 6)
- Chfr (checkpoint with forkhead and ring finger domains)
- Fbxo4 (F-box protein 4)
- Atm (ataxia telangiectasia mutated)
- Pole (polymerase (DNA directed), epsilon)
- Dgkd (diacylglycerol kinase, delta)
- Men1 (multiple endocrine neoplasia 1)
- Nbn (nibrin)
- Dkc1 (dyskeratosis congenita 1, dyskerin)
- Xpa (xeroderma pigmentosum, complementation group A)
- Cxcr3 (C-X-C motif chemokine receptor 3)
- Smg1 (SMG1 nonsense mediated mRNA decay associated PI3K related kinase)
- Cbx7 (chromobox 7)
- a (nonagouti)
- Cdkn1a (cyclin dependent kinase inhibitor 1A)
- Rint1 (RAD50 interactor 1)
- Fzr1 (fizzy and cell division cycle 20 related 1)
- Brip1 (BRCA1 interacting protein C-terminal helicase 1)
- Fas (Fas cell surface death receptor)
- Sirt2 (sirtuin 2)
- Pten (phosphatase and tensin homolog)
- Nf1 (neurofibromin 1)
- Cdkn2b (cyclin dependent kinase inhibitor 2B)
- Smurf2 (SMAD specific E3 ubiquitin protein ligase 2)
- Zfp14 (zinc finger protein 14)
- MIR146A
- Hmgn1 (high mobility group nucleosomal binding domain 1)
- Trim62 (tripartite motif-containing 62)
- Trp53 (transformation related protein 53)
- Ambn (ameloblastin)
- Stag1 (STAG1 cohesin complex component)
- Col1a1 (collagen, type I, alpha 1)
- Pax6 (paired box 6)
- Cul9 (cullin 9)
- Mcm3 (minichromosome maintenance complex component 3)
- TP53BP2
- Sod2 (superoxide dismutase 2, mitochondrial)
- Cop1 (COP1, E3 ubiquitin ligase)
- Tsc2 (TSC complex subunit 2)
- Mad1l1 (MAD1 mitotic arrest deficient 1-like 1)
- Smarca4 (SWI/SNF related, matrix associated, actin dependent regulator of chromatin, subfamily a, member 4)
- Rb1 (RB transcriptional corepressor 1)
- Prdm2 (PR domain containing 2, with ZNF domain)
- Klf14 (Kruppel-like transcription factor 14)
- Pml (promyelocytic leukemia)
- Ptprj (protein tyrosine phosphatase receptor type J)
- Aurkb (aurora kinase B)
- Rbm38 (RNA binding motif protein 38)
- Tgfb1 (transforming growth factor, beta 1)
- Pold1 (polymerase (DNA directed), delta 1, catalytic subunit)
- Wwox (WW domain-containing oxidoreductase)
- Atp2a2 (ATPase, Ca++ transporting, cardiac muscle, slow twitch 2)
- Mmp7 (matrix metallopeptidase 7)
- Htatip2 (HIV-1 Tat interactive protein 2)
- Cdkn2a (cyclin dependent kinase inhibitor 2A)
- Stk11 (serine/threonine kinase 11)
- Blm (Bloom syndrome, RecQ like helicase)
- Ppard (peroxisome proliferator activator receptor delta)
- Spi1 (Spi-1 proto-oncogene)
- Trp73 (transformation related protein 73)
- Mcm9 (minichromosome maintenance 9 homologous recombination repair factor)
- Blnk (B cell linker)
- Srpx (sushi-repeat-containing protein)
- Wrn (Werner syndrome RecQ like helicase)
- Apex1 (apurinic/apyrimidinic endonuclease 1)
- Slc33a1 (solute carrier family 33 (acetyl-CoA transporter), member 1)
- Dnmt1 (DNA methyltransferase 1)
- Agk (acylglycerol kinase)
- Mlh1 (mutL homolog 1)
- Pla2r1 (phospholipase A2 receptor 1)
- Plk1 (polo like kinase 1)
- Met (met proto-oncogene, receptor tyrosine kinase)
- Fen1 (flap structure specific endonuclease 1)
- Brca2 (breast cancer 2, early onset)
- Tlr3 (toll-like receptor 3)
- Brca1 (breast cancer 1, early onset)
- Kitl (kit ligand)
- Mcm4 (minichromosome maintenance complex component 4)
- Pinx1 (PIN2/TERF1 interacting, telomerase inhibitor 1)
- Atr (ataxia telangiectasia and Rad3 related)
- Fhit (fragile histidine triad gene)
- Dph1 (diphthamide biosynthesis 1)
- Gpx7 (glutathione peroxidase 7)
- Glipr1 (GLI pathogenesis related 1)

Set: Increased Tumor Incidence MP:0002020
